microRNA set: guanyl-nucleotide exchange factor activity (GO:0005085)
Species: Mus musculus
Database: miEAA, GO Annotations indirect mature

microRNAs (197):
mmu-miR-133a-3p, mmu-miR-181c-5p, mmu-miR-3475-3p, mmu-miR-511-5p, mmu-miR-221-3p, mmu-miR-344f-5p, mmu-miR-495-3p, mmu-miR-431-5p, mmu-miR-3470b, mmu-miR-1192, mmu-miR-149-5p, mmu-miR-703, mmu-miR-1187, mmu-miR-449b, mmu-miR-9-5p, mmu-miR-3470a, mmu-miR-154-5p, mmu-miR-466a-5p, mmu-miR-298-5p, mmu-miR-450b-5p, mmu-miR-3058-5p, mmu-miR-875-3p, mmu-miR-222-3p, mmu-miR-125a-5p, mmu-miR-698-3p,
mmu-miR-181d-5p, mmu-miR-5119, mmu-miR-128-3p, mmu-miR-351-5p, mmu-miR-883a-5p, mmu-miR-1894-5p, mmu-miR-532-5p, mmu-miR-329-3p, mmu-miR-466a-3p, mmu-miR-1902, mmu-miR-1960, mmu-miR-466i-5p, mmu-miR-17-5p, mmu-miR-3968, mmu-miR-669c-3p, mmu-miR-697, mmu-miR-1306-5p, mmu-miR-6955-3p, mmu-miR-3473c, mmu-miR-449a-5p, mmu-miR-466n-3p, mmu-miR-5107-5p, mmu-miR-466c-3p, mmu-miR-377-3p, mmu-miR-139-5p,
mmu-miR-31-5p, mmu-miR-1896, mmu-miR-466n-5p, mmu-miR-22-5p, mmu-miR-541-5p, mmu-miR-223-3p, mmu-miR-3473a, mmu-miR-183-5p, mmu-miR-216a-5p, mmu-miR-1843b-5p, mmu-miR-7b-5p, mmu-miR-297a-5p, mmu-miR-883a-3p, mmu-miR-1195, mmu-miR-207, mmu-miR-199a-5p, mmu-miR-5135, mmu-miR-3071-5p, mmu-miR-297b-3p, mmu-miR-3471, mmu-miR-466k, mmu-miR-151-5p, mmu-miR-1264-3p, mmu-miR-340-5p, mmu-miR-3089-5p,
mmu-miR-1933-5p, mmu-miR-185-5p, mmu-miR-3099-3p, mmu-miR-1928, mmu-miR-344e-3p, mmu-miR-124-3p, mmu-miR-5133, mmu-miR-878-3p, mmu-miR-3962, mmu-miR-466i-3p, mmu-miR-290a-5p, mmu-miR-692, mmu-miR-24-3p, mmu-miR-34c-5p, mmu-miR-764-3p, mmu-miR-582-5p, mmu-miR-669m-5p, mmu-miR-539-3p, mmu-miR-5101, mmu-miR-883b-3p, mmu-miR-669b-5p, mmu-miR-325-3p, mmu-miR-758-3p, mmu-miR-181b-5p, mmu-miR-125b-5p,
mmu-miR-466o-3p, mmu-miR-150-5p, mmu-miR-674-5p, mmu-miR-129-2-3p, mmu-miR-449c-5p, mmu-miR-344d-3p, mmu-miR-489-3p, mmu-miR-3110-5p, mmu-miR-3082-5p, mmu-miR-1983, mmu-miR-759, mmu-miR-872-5p, mmu-miR-181a-5p, mmu-miR-5118, mmu-miR-363-5p, mmu-miR-362-5p, mmu-miR-466m-3p, mmu-miR-551b-3p, mmu-miR-484, mmu-miR-669b-3p, mmu-miR-713, mmu-miR-467g, mmu-miR-3106-5p, mmu-miR-6920-5p, mmu-miR-3081-3p,
mmu-miR-466f-3p, mmu-miR-339-5p, mmu-miR-804, mmu-miR-5098, mmu-miR-466q, mmu-miR-136-5p, mmu-miR-466p-3p, mmu-miR-466m-5p, mmu-miR-466p-5p, mmu-miR-34b-5p, mmu-miR-34a-5p, mmu-miR-665-3p, mmu-miR-3097-3p, mmu-miR-216b-5p, mmu-miR-1942, mmu-miR-324-3p, mmu-let-7b-5p, mmu-miR-421-3p, mmu-miR-741-3p, mmu-miR-129-1-3p, mmu-miR-466l-5p, mmu-miR-466d-5p, mmu-miR-1199-5p, mmu-miR-1b-5p, mmu-miR-292a-5p,
mmu-miR-5127, mmu-miR-466h-5p, mmu-miR-672-5p, mmu-miR-5114, mmu-miR-1839-5p, mmu-miR-1927, mmu-miR-410-3p, mmu-miR-1198-5p, mmu-miR-686, mmu-miR-505-5p, mmu-miR-467f, mmu-miR-342-3p, mmu-miR-30e-5p, mmu-miR-582-3p, mmu-miR-190a-5p, mmu-miR-466e-3p, mmu-miR-19b-3p, mmu-miR-669m-3p, mmu-miR-362-3p, mmu-miR-709, mmu-miR-466d-3p, mmu-miR-690, mmu-miR-882, mmu-miR-466b-3p, mmu-miR-3087-3p,
mmu-miR-26a-5p, mmu-miR-5100, mmu-miR-466e-5p, mmu-miR-301b-3p, mmu-miR-669f-3p, mmu-miR-344g-3p, mmu-miR-200a-3p, mmu-miR-669e-5p, mmu-miR-667-3p, mmu-miR-141-3p, mmu-miR-381-3p, mmu-miR-717, mmu-miR-5125, mmu-miR-3065-5p, mmu-miR-126a-5p, mmu-miR-466j, mmu-miR-129-5p, mmu-miR-6420, mmu-miR-3473d, mmu-miR-15a-5p, mmu-miR-425-5p, mmu-miR-3069-5p
